# histone H3K27me2/H3K27me3 demethylase activity

Organism: Gallus gallus
Source: Gene Ontology annotations
Aspect: molecular function
Evidence codes: IEA electronic annotation

Catalysis of the removal of a methyl group from a tri- or a dimethyl-lysine residue at position 27 of the histone H3 protein. This is a dioxygenase reaction that is dependent on Fe(II) and 2-oxoglutarate.

Genes annotated directly (2):
- KDM6A (lysine demethylase 6A): enables, IEA
- KDM7A (lysine demethylase 7A): enables, IEA

Identifier: GO:0071558
Synonyms: histone H3-tri/di-methyl-lysine-27 demethylase activity
Parent terms: is a 2-oxoglutarate-dependent dioxygenase activity; is a histone H3 demethylase activity
